# SEPT10

Organism: Homo sapiens
Source: Harmonizome dataset Pathway Commons Protein-Protein Interactions
Set type: interacting protein
Association: protein-protein associations from low-throughput or high-throughput protein-protein interaction data
Measurement: association by data aggregation

septin 10. This gene encodes a member of the septin family of cytoskeletal proteins with GTPase activity. This protein localizes to the cytoplasm and nucleus and displays GTP-binding and GTPase activity. A pseudogene for this gene is located on chromosome 8. Alternative splicing results in multiple transcript variants. [provided by RefSeq, Apr 2012] (NCBI Entrez Gene Database, 151011)

Genes (692):
MAPK13, ARF1, COG3, NRAS, RANGAP1, RANBP17, PPP1R7, STX7, ARL1, SCYL1, STXBP3, STAT6, CHMP5, SNX3, RAB5A, ANXA4, DOP1B, CFL1, TNK1, PLEKHA2, ANXA5, RAN, CLPB, CACYBP, SPC25,
EXOC7, VAMP8, FERMT1, PGAM5, OSBPL10, RAB7A, RAB10, RAB23, MAP2K3, ARAP1, HCFC1, SCARB2, PPP1R9B, SNX9, CLN5, SNX4, LIN7C, LRBA, GOLIM4, SNX17, COPG1, PRKAG1, KIF4A, GTPBP1, ATG5,
MTOR, PHLDA2, TBC1D9B, VAV2, VPS33A, TUBGCP2, ZFYVE1, GRTP1, ARL8B, EIF2B5, IQGAP3, UHRF1, ARCN1, WLS, RAB11B, TGFBRAP1, VPS35, FLII, SEPTIN7, AP3M1, ANKRD11, ANXA9, RAB19, TBC1D1, TBC1D10B,
PTPN1, TFRC, SNX7, ARHGAP1, NF1, ERLIN2, PPP2R2A, ATP6V1E1, PLEKHA5, COMMD3, CPNE3, GOSR2, SEC61B, NIBAN2, MAPRE1, ACTN4, EPS8L2, SH3KBP1, EIF2D, KHDRBS1, PDS5A, RASL11A, NAPA, RINT1, XPOT,
YTHDC1, SLC25A33, GOLPH3, MYOF, EXOC2, NEK9, SNX1, GNAI3, ATP6V1D, NEU1, DIAPH1, STX17, PPT1, CLTA, USE1, VRK1, ARHGEF2, AGK, RIMS1, CHP1, PITPNM1, YIF1A, GOPC, HAX1, KIF11,
RAB3GAP2, GNAS, EPS8, SNAPIN, EXOC3, SMAD2, PLEKHG3, PDS5B, SCAMP1, MAPKAPK3, VPS16, MCM2, PICK1, VPS18, NCSTN, RAB25, RIF1, EXOC1, COG4, CSNK1D, RABAC1, AP1G1, FGD3, RABL3, RAB5B,
DYNC1H1, RRAS2, TAOK1, MARK2, ITPK1, CUX1, NAAA, SEPTIN2, VAPA, FGD4, ANXA3, RHOA, STAT1, TRIM28, STARD10, ZWILCH, GNB1, STX18, RPS6KA5, VPS37B, PRKDC, COPB2, SEC61G, DYNC1LI1, SH3BP1,
DOCK6, PLEKHH1, SNF8, BIN1, VPS11, IST1, PRKCD, AKT1S1, RUFY1, GNAI1, GSK3B, TTC19, MON2, RABL2A, USP9X, PDCD6, VPS51, SNX15, TSC1, ADAM10, STX4, SH3GLB2, TSG101, WASH2P, ATG7,
ANXA6, TAOK3, VPS52, ASPSCR1, CANX, RAB35, NKIRAS2, PSEN1, PITPNB, TM9SF1, RAP2B, DCTN3, SEC31A, VPS36, DYNC1I2, SACM1L, RACGAP1, SNX5, HLA-B, OXSR1, OSBPL3, CLASP2, CDK1, CPNE1, MYO6,
SEPTIN8, CDC42BPG, HIP1, SPECC1L, ARL6IP1, ELMO3, TXLNG, SEPTIN14, KIF1A, ATG3, SEPTIN9, EPB41L2, OSBPL11, CDC42BPB, GLYR1, DNMBP, EPHB2, GBF1, STEAP3, GAA, MVP, SMC4, PHB2, RAB33B, NF2,
PDCD4, TRAPPC3, KIF2A, PIK3R4, GIGYF2, ATP6V0C, VTA1, VTI1A, BNIP1, RIN1, BLOC1S5, ERBB3, STAT5A, ACSF2, NAGLU, NAA38, RSF1, SNX6, DOCK1, TBC1D15, KLC4, RHOT1, OSBP, FIG4, PCTP,
COPZ1, CCDC50, STAM, LEMD3, CKAP5, STX3, SKP1, SCAMP3, CDC42SE2, WASHC2A, BAIAP2, TXLNA, RABL6, BCCIP, MAPKAPK2, MAPK8, KLC2, PKN2, PLEKHA1, GRB2, ATP6V1C1, MAP2K2, CCND1, LGMN, COG5,
DYNLRB1, ANXA7, ARL15, RPS6KA4, SWAP70, VPS4A, PPP4R3A, DYNLL1, TLN1, GDI2, KNTC1, WASF2, FRMPD3, MAD2L1, STX12, ARFGEF2, UBC, EXOC6, ATP6V1G1, ARAP3, SEC61A1, SCAMP2, PLA2G4A, SH3GLB1, TBC1D4,
PITPNA, XPO7, PLEKHA7, DTNBP1, REPS1, RPS6KA1, HGS, UCHL3, ARHGEF10L, CDIPT, ARHGAP18, EXOC8, CDC5L, ZWINT, ARHGAP8, ARL8A, RAB1B, RMND1, RRAS, CLTC, VAC14, RBX1, STX5, SLC30A9, PIK3C2B,
PIK3R1, SEPTIN5, GOLGA7, DGKQ, PRKAR2A, RALB, HOOK1, RANBP1, HLA-C, CHMP1B, PPP1CA, FNBP1L, NRBP1, CALM1, SYNE2, PACSIN2, AP3S1, CDK4, LAMTOR3, BET1, TRAPPC5, ASAH1, PLIN3, LRP10, RHOT2,
ANXA1, HSPA1B, TAP1, VPS45, RACK1, VPS28, GBA1, SEC22B, DGKK, MVB12A, SYK, ERGIC1, ERGIC3, TMED10, CTNND1, CDK11A, PDCD6IP, RAP1A, SHB, ECSIT, LAMP1, ILK, RAB20, RAB18, BLOC1S1,
ACAP2, SHD, RAB1A, ANAPC7, CDK5, SNPH, HAUS1, CTSA, HIP1R, RHOG, AP2A1, ARHGEF1, TLN2, PTK2B, SNTB2, ARF6, LANCL1, EPB41L5, SPTBN1, WASHC5, EIF2B1, GOLT1B, RIC8A, BAZ1B, DCTN2,
RAB8A, RAB2A, GALC, ULK3, MYO7B, HAUS3, PMF1, WDFY3, RALA, PRKAA1, ARL2, PLA2G4B, CLCN7, DNM1L, STX16, CIB1, SAR1A, IQGAP2, TRAPPC4, SNX13, GPRC5A, PPM1B, ARHGEF26, YKT6, XPO4,
OSBPL8, RHOF, ERLIN1, SMC2, TJP2, WASL, USH1C, NAPG, STAG1, MAPK8IP3, ZFPL1, ATP6V1H, USO1, SNAP23, CHMP1A, TP53BP2, SCFD1, VPS39, ADRM1, CHD3, VPS4B, SGK3, NUDC, DNM2, ATP6V1A,
DIDO1, MOSPD2, GNAQ, DST, CHD4, GNAI2, URGCP, CSNK1A1, PPM1A, PTPN6, EIF2B3, SMC3, COPE, STXBP2, RAB21, SH3GL2, TJP1, LMO7, SELENBP1, LYN, BLOC1S2, LGR5, GRIPAP1, NCAPG, CHMP6,
CDC42, ANXA11, VAMP3, STARD5, STAMBPL1, MAPK14, TAP2, ERBIN, PHB1, PTK2, MAPK7, CADPS2, AIDA, SNX14, PLEKHF2, NEDD1, PRKAB1, ARAF, SH2D3A, PTPN9, WDFY1, AP1S1, GOLPH3L, BLOC1S6, TEC,
NSF, COPB1, CNN2, SYNJ2BP, AP2B1, BAZ1A, RAB43, STAT3, RAB13, VPS29, WASHC4, ROCK1, RAB17, NSMCE3, AP2A2, TRRAP, ACOT11, SIGMAR1, MOB1B, RAB14, ARFRP1, PPP5C, EIF2B2, NUP50, PHLDA3,
DOCK5, PPP2R1B, SDF4, SNX27, USP8, TRIM24, SNX12, HOOK2, VPS33B, DUSP3, IQGAP1, ABR, RAB3GAP1, AHNAK, ATM, CHMP2A, RSU1, MAPK1, RAC1, ANXA2, DYNC1LI2, STARD7, PIN1, SFT2D3, STK38,
PPP2CA, CALR, EPHA2, PLS1, ABI1, PCYOX1, AP1M2, EXPH5, SFT2D2, IPCEF1, ARF4, CUL3, SEL1L, STOML2, EGFR, GNA11, EHD4, VAMP7, IRF9, PPP1CB, TPX2, BLOC1S4, BCAP31, GOSR1, FLNB,
PSME4, CNPY3, LRCH4, GADD45GIP1, RAB5C, EPS8L3, ANKFY1, KLC1, ARHGAP17, RAPGEF4, CDC23, PTP4A1, STAT5B, UNC93B1, SEPTIN11, CASK, PRAF2, EXOC5, SCP2, CISD2, EHD1, SCAMP4, AP2M1, SMC1A, SEC23A,
VIPAS39, VASP, CHEK1, CSNK2A2, SNAP29, PLEC, SNX8, CENPV, SMAD4, GAPVD1, VPS26A, PLEK2, TAGLN2, MAP2K4, MAP1S, ARFGEF1, TOM1, NEK6, LAMP2, HTT, CAB39, KIF20B, RAB9A, VPS25, TTI1,
RAB6A, ATP6V1B2, PSAP, TELO2, AP3B1, RPS6KA3, RAP1GDS1, JAK1, ILKAP, ZW10, SNX2, APPL2, KIFC1, RB1, CTNNB1, PDZD8, TMED1, ATP6V1C2, FLOT1, ATR, CPLX1, KIF5B, STK39, ARHGAP35, RABEP1,
BCAP29, RHEB, LSG1, AP3D1, TBC1D17, RTN3, ATP6V0D1, EXOC4, GM2A, ERGIC2, MAPK3, VAPB, MYH9, TNFAIP8, EIF2B4, ARL5A, SCFD2

Link: http://www.ncbi.nlm.nih.gov/gene/151011
